long-chain fatty acid import into cell
Aspergillus nidulans FGSC A4, Gene Ontology annotations

The directed movement of a long-chain fatty acid from outside of a cell into a cell. This may occur via transport across the plasma membrane or via endocytosis. A long-chain fatty acid has an aliphatic tail containing 13 to 22 carbons.

Identifier: GO:0044539
Synonyms: long-chain fatty acid uptake
Parent terms: is a long-chain fatty acid transport; is a import into cell; is a lipid import into cell
Aspect: biological process
Evidence codes: IBA biological aspect of ancestor; IEA electronic annotation

Genes annotated directly (3):
- ANIA_05192 (long-chain fatty acid transporter fatA): involved in, IBA; IEA
- ANIA_05877 (long-chain fatty acid transporter fatB): involved in, IBA
- ANIA_06649 (long-chain fatty acid transporter fatC): involved in, IBA
